Relations of Homo sapiens PPP3CC in curated interaction databases, through Pathway Commons

PPP3CC interacts with AMMECR1 (BioGRID) [PMID 33961781]; AMPH (IntAct/BioGRID) [PMID 25416956]; APP (IntAct/BioGRID) [PMID 21832049, 32814053]; ARG1 (BioGRID) [PMID 33961781]; ARHGAP22 (IntAct/BioGRID) [PMID 28514442, 33961781]; ARHGAP44 (IntAct/BioGRID) [PMID 28514442, 33961781]; ARID3B (BioGRID) [PMID 26186194, 33961781]; ARMT1 (BioGRID) [PMID 26344197]; ASIP (BioGRID) [PMID 33961781]; ATOH8 (IntAct) [PMID 26496921]; BCL2 (BioGRID) [PMID 15757646]; BMPR1B (BIND/HPRD) [PMID 15761153]; C16orf74 (BioGRID) [PMID 33961781]; CACNG2 (HPRD) [PMID 11714752]; CALM1 (BioGRID) [PMID 33961781, 35271311]; CALM2 (BioGRID) [PMID 33961781, 35271311]; CALM3 (BioGRID) [PMID 33961781, 35271311]; CDR2 (IntAct/BioGRID) [PMID 28514442, 33961781]; CIC (BioGRID) [PMID 29844126]; CRTC2 (IntAct/BioGRID) [PMID 28514442, 33961781]; CSN2 (IntAct/BioGRID) [PMID 28514442, 33961781]; CSNK2B (IntAct/BioGRID) [PMID 21988832]; DEFA1 (IntAct/BioGRID) [PMID 28514442, 33961781]; DEFA1B (IntAct/BioGRID) [PMID 28514442, 33961781]; ESR1 (IntAct/BioGRID) [PMID 31527615].
PPP3CC interacts with ESS2 (IntAct/BioGRID) [PMID 28514442, 33961781]; FAM163B (BioGRID) [PMID 33961781]; GSK3A (IntAct/BioGRID) [PMID 26186194, 28514442, 33961781]; GSK3B (IntAct/BioGRID) [PMID 26186194, 28514442, 33961781]; GUSBP5 (BioGRID) [PMID 33961781]; H2AP (BioGRID) [PMID 33961781]; HAX1 (BioGRID) [PMID 21988832]; HGFAC (BioGRID) [PMID 33961781]; HOXC5 (BioGRID) [PMID 33961781]; IGFBP6 (IntAct/BioGRID) [PMID 28514442, 33961781]; ITPKC (BioGRID) [PMID 21988832]; KCNK18 (BioGRID) [PMID 33961781]; KLRG2 (IntAct/BioGRID) [PMID 28514442, 33961781]; KSR2 (BioGRID) [PMID 33961781]; LBH (IntAct/BioGRID) [PMID 27880917]; LRRC41 (IntAct/BioGRID) [PMID 26186194, 28514442, 33961781]; MAP7 (BioGRID) [PMID 33961781]; MLH1 (BioGRID) [PMID 17148452]; NFATC1 (IntAct/BioGRID) [PMID 26186194, 28514442, 33961781]; NFATC4 (IntAct/BioGRID) [PMID 26186194, 28514442, 33961781]; PARD3B (BioGRID) [PMID 33961781]; PARP1 (BioGRID) [PMID 35013556]; PDHB (IntAct/BioGRID) [PMID 26186194, 28514442, 33961781]; PI4KA (IntAct/BioGRID) [PMID 27880917]; PMEPA1 (BioGRID) [PMID 33961781].
PPP3CC interacts with PPP3CB (IntAct/BioGRID) [PMID 26186194, 28514442, 33961781]; PPP3R1 (IntAct/BioGRID) [PMID 26186194, 27880917, 28514442, 32296183, 33961781]; PPP3R2 (BioGRID) [PMID 33961781]; PPT1 (BioGRID) [PMID 26217791]; PRKN (BioGRID) [PMID 35256949]; PRR3 (BioGRID) [PMID 33961781]; RCAN1 (IntAct/BioGRID) [PMID 26186194, 27880917, 28514442, 33961781]; RCAN2 (IntAct/BioGRID) [PMID 26186194, 28514442, 33961781]; RCAN3 (IntAct/BioGRID) [PMID 26186194, 27880917, 28514442, 33961781]; RITA1 (BioGRID) [PMID 33961781]; SDC2 (BioGRID) [PMID 21988832]; SIK3 (IntAct/BioGRID) [PMID 26186194, 28514442, 33961781]; SPATA33 (IntAct/BioGRID) [PMID 32296183, 33961781]; SRBD1 (IntAct/BioGRID) [PMID 28514442, 33961781]; STARD8 (BioGRID) [PMID 33961781]; TAFA3 (IntAct/BioGRID) [PMID 28514442, 33961781]; TGFBR1 (BIND/HPRD) [PMID 15761153]; THAP7 (IntAct/BioGRID) [PMID 21988832]; TIMMDC1 (BioGRID) [PMID 33961781]; TMCC3 (BioGRID) [PMID 33961781]; TMEM200A (IntAct/BioGRID) [PMID 28514442, 33961781]; TNS4 (BioGRID) [PMID 33961781]; TRIM67 (BioGRID) [PMID 36215168]; UNC119 (IntAct/BioGRID) [PMID 32296183].
PPP3CC is affected by calcium(2+) (IntAct) [PMID 8631904, 9660947, 11015619, 11123943, 14681455, 15757646 and 5 more]; iron(3+) (IntAct) [PMID 8631904, 9660947, 11015619, 11123943, 14681455, 15757646 and 5 more]; zinc(2+) (IntAct) [PMID 8631904, 9660947, 11015619, 11123943, 14681455, 15757646 and 5 more].
PPP3CC is in a complex with AKAP5 (IntAct) [PMID 11015619, 14681455]; CALM2 (IntAct) [PMID 8631904, 9660947, 11015619, 11123943, 14681455, 15757646 and 5 more]; PPP3R1 (IntAct) [PMID 8631904, 9660947, 9794241, 11015619, 11123943, 14681455 and 6 more]; PPP3R2 (IntAct) [PMID 8631904, 9660947, 11015619, 11123943, 14681455, 15757646 and 5 more].